Organism: Homo sapiens
Source: ChEA3 tissue library, prostate
Content: genes co-expressed with the factor in samples of this tissue

Co-expressed genes (300):
TRBV2, POM121, POLM, POM121C, NUP214, TRBV10-3, TRBVA, MUC7, H2BC7, CDC27P1, FOSL1, ZNF398, TGFB1, DSTNP1, TRBJ1-2, ZSCAN22, REXO1L2P, ZC3H4, TRBV24-1, ABI3BP, CTD-2557P19.4, FBRSL1, RBM33, TRBV10-1, ARHGAP31,
RIPOR1, TRBV5-7, SIPA1L3, FGF1, ZFP91-CNTF, POLR2A, HIPK2, CNOT3, CA5BP1, FOXA2, ZNF865, PROSER1, H2BC21, SCGB3A2, RBM28, H2BC18, OXTR, ZFP41, ANKRD17, GNAI2P2, SRGN, ZNF592, NCOR2, ATXN2L, HUWE1,
BICRAL, GORASP2, SLC4A1AP, HCFC1, SH2B3, MRTFA, TRBV8-2, PLCG2, TASOR, TRRAP, INSYN2B, YLPM1, SP2, ZSCAN25, ZFHX4, ATXN7L1, DUX4L25, EIF3CL, ARID1A, POLR1A, RP11-342M3.2, ZKSCAN8, SAMD12, EVC, SUN5,
EPS15L1, ASXL2, PHACTR3, ZNF142, SRCAP, MYO1G, CRCP, FLNC, NDST2, AP5Z1, PRR20C, PRR12, SPDYE16, SAP130, ZFYVE26, RNF4, RUBCN, DUX4L33, KAT6A, GBX2, RREB1, EP300, TRBV12-4, MED26, OTOF,
FAM120B, CABLES2, ALMS1, FIGN, FAM193A, H2AC12, KMT2C, SEC16A, JMJD1C, TRBV5-6, AC008522.1, GLI4, POLR2J3, LRCH4, TET3, TRBJ1-1, MTCL2, CDC42EP1, PLAGL2, SETD1B, BBS5, TBXAS1, GDAP1L1, BRD4, UBALD1,
MGRN1, C18ORF21, SEC14L1, H2BC12, TNRC18, AGAP1, SNRPD1, DTX2P1, CLOCK, FOXP4, DUX4L19, TCF7, RBM19, PCNT, PCSK1N, AC243587.1, HMGN2P5, CUX1, DUSP8P5, DCAF13, BRPF3, KMT2D, SLC25A37, AC004980.7, CLASP2,
FAM86DP, IGF2BP2, CORO1C, ZNF280C, PROB1, GIGYF2, SUPT6H, PLEC, DDRGK1, KMT2B, GTF2IP13, TAF4, TRBV30, MEF2C, DUSP29, CACNA1S, ZNF469, ZNF324, SAMD4B, ERCC6, EHMT1, TRIM58, ELOC, PLEKHM1, TRIO,
ZXDC, KLC1, CREBBP, SRRM2, CTD-2651C21.3, RPTOR, IER5L, PRRC2C, CICP14, GATAD2A, OGG1, ZNF628, PCDHGA11, SPPL2C, FEZ2, FYCO1, REXO1L6P, PPP1R10, RP11-192H23.4, ZNF35, TMEM248, TRBV3-1, CCDC136, PPP2R3A, IKZF1,
YBX1P4, RGS6, U2AF1, NCOA6, SLC12A9, NTSR1, ARPP21, MECP2, TRAPPC9, KANSL1, PRRC2A, MAML1, FOXK1, ZNF551, BICRA, SART1, TNXB, ZC3H14, CYP11B2, R3HDM1, DTX2, TATDN2P2, BIN1, RP11-794P6.2, CYP11B1,
ZNF7, TRAPPC12, FAM170B, PTPRS, GIGYF1, KLHL29, GNAZ, C2CD3, GARIN3, RARA, CMIP, GLRX, LRRC4, MUC22, EP400, GAPDHP42, CMYA5, ZMIZ1, ZNF586, SND1, SPATA31E2P, ZNF777, ATN1, PHF8, LST1,
RASEF, DPY19L2P2, SAGE4P, TRBV20-1, MICD, H2BC3, ADRA1D, CD68, RTEL1-TNFRSF6B, ATP5PF, GIT2, AOAH, METTL21A, ZNF282, ZNF394, PRR20A, PRR20B, PRR20D, PRR20E, TREML4, PPIP5K2, SPO11, ANKMY1, MROH3P, DMWD,
VCPIP1, BRF1, OSBPL2, NAT8, DOT1L, FBXL14, CNOT4, BNIP3P4, SYNPO, MROH4P, TRBV5-1, MAP3K14, IQSEC1, RP11-188C12.2, RP11-288H12.3, CDK12, AL672296.1, CABIN1, GREB1L, ZZEF1, IL7R, KDM4B, SGSH, HDAC4, TRBJ2-6

Transcription factor: ZNF746 (zinc finger protein 746)
